# Charcot-Marie-Tooth disease type 4C

Organism: Homo sapiens
Source: Orphanet rare diseases and associated genes

A form of Charcot-Marie-Tooth disease type 4 characterized by childhood or adolescent-onset of a relatively mild, demyelinating sensorimotor neuropathy that contrasts with a severe, rapidly progressing, early-onset scoliosis, and the typical CMT phenotype (i.e. distal muscle weakness and atrophy, sensory loss, absence of deep tendon reflexes, and often foot deformity). A wide spectrum of nerve conduction velocities are observed and cranial nerve involvement and kyphoscoliosis have also been reported.

Associated genes (1):
- SH3TC2 (SH3 domain and tetratricopeptide repeats 2): disease-causing germline mutation(s), PMID:20301514

Identifier: ORPHA:99949
Parent terms: is a Charcot-Marie-Tooth disease type 4
